Organism: Homo sapiens
Source: Enrichr library Jensen DISEASES
Set type: genes associated with a disease
Resource: http://diseases.jensenlab.org/

Genes (9):
- MTRNR2L5 (MT-RNR2 like 5 (pseudogene))
- IFITM2 (interferon induced transmembrane protein 2)
- MTRNR2L4 (MT-RNR2 like 4 (pseudogene))
- SDCBP (syndecan binding protein)
- MARK2 (microtubule affinity regulating kinase 2)
- NBL1 (NBL1, DAN family BMP antagonist)
- GABBR1 (gamma-aminobutyric acid type B receptor subunit 1)
- NCBP1 (nuclear cap binding protein subunit 1)
- CADM1 (cell adhesion molecule 1)

Set: Asthenopia
